Organism: Bos taurus
Source: Gene Ontology annotations
Aspect: molecular function
Evidence codes: EXP inferred from experiment; IDA direct assay; IEA electronic annotation; ISS sequence or structural similarity

Genes annotated directly (2):
- BCKDHA: enables, EXP PMID:283398; EXP PMID:5656388; IEA | contributes to, IDA PMID:447664
- BCKDHB: contributes to, ISS | enables, EXP PMID:283398; EXP PMID:447664; EXP PMID:5656388; IEA

GO term: branched-chain 2-oxo acid dehydrogenase activity
Catalysis of the reaction: N(6)-[(R)-lipoyl]-L-lysyl-[dihydrolipoyllysine-residue (2-methylpropanoyl)transferase] + 3-methyl-2-oxobutanoate + H+ = N(6)-[(R)-S(8)-2-methylpropanoyldihydrolipoyl]-L-lysyl-[dihydrolipoyllysine-residue (2-methylpropanoyl)transferase] + CO2. Also acts on 4-methyl-2-oxopentanoate and (S)-3-methyl-2-oxopentanoate, so that it acts on the 2-oxo acids that derive from the action of transaminases on valine, leucine and isoleucine.
Identifier: GO:0003863
Parent terms: is a oxidoreductase activity, acting on the aldehyde or oxo group of donors, disulfide as acceptor
